Gene list: MG(0:0/24:1(15Z)/0:0)
Species: Homo sapiens
Database: Harmonizome dataset HMDB Metabolites of Enzymes
Link: http://www.hmdb.ca/metabolites/HMDB11559
Set type: metabolite
Association: protein-metabolite associations by manual literature curation
Measurement: association by literature curation

Genes (8):
ACP6 AGK ENPP6 LIPE MGLL MOGAT1 MOGAT2 MOGAT3
